# regulation of actin filament polymerization (GO:0030833)

Organism: Caenorhabditis elegans
Source: WormEnrichr library Coexpression Predicted GO Biological Process 2018
Set type: genes predicted for the term from their co-expression with genes already linked to it

Genes (186):
C05C8.7, myrf-2, trak-1, ZC190.4, madd-2, mlc-1, hlh-30, unc-51, C14H10.3, col-76, syg-1, exc-5, B0198.3, nep-2, ace-2, sma-9, fut-8, adt-2, sma-5, gon-1, immt-1, myrf-1, exc-7, lin-14, tdo-2,
F35H10.10, nhx-4, pat-2, tax-6, sup-12, col-99, eps-8, dyc-1, nhl-1, inx-16, unc-68, C38H2.2, unc-44, unc-52, aex-3, ctsa-2, act-5, unc-33, frm-3, jph-1, unc-36, unc-82, zoo-1, haf-9, gpb-1,
cst-2, tub-2, lin-42, ceh-18, kin-2, let-653, ldb-1, rrc-1, rab-1, nhr-3, let-805, zag-1, dep-1, hif-1, gas-1, mig-6, soc-2, zipt-13, gid-2, unc-15, vha-12, egl-15, blmp-1, myo-3, haf-4,
unc-70, toca-1, egl-10, nkb-1, nhx-8, tsp-14, alp-1, unc-112, ftt-2, bli-3, nlg-1, pat-4, C14B9.2, eef-1A.2, alg-1, egl-8, dpy-2, unc-83, kgb-1, eat-17, ptr-1, kin-29, dpy-18, let-4, sdha-1,
ajm-1, mlk-1, camt-1, mab-31, let-2, emb-9, let-268, atgp-1, got-1.2, dlk-1, shn-1, par-1, mig-10, acy-3, dlg-1, vab-19, T04B8.5, mup-2, slo-1, zfh-2, tpa-1, uig-1, kcc-2, spc-1, cpna-1,
sdpn-1, efn-2, klc-2, unc-43, dre-1, pde-6, sup-37, asb-2, plc-1, gsnl-1, nkb-3, dhcr-24, tag-343, ptp-3, kin-20, vab-10, egl-13, C18B2.5, peb-1, smp-2, lin-17, hlb-1, deb-1, mca-2, apa-2,
egl-30, bre-1, vha-20, cfi-1, K02G10.5, F43B10.1, F54D1.6, jac-1, mrp-1, F11E6.8, bar-1, nid-1, unc-53, sca-1, acn-1, pat-12, syg-2, plx-2, rig-6, grh-1, egl-44, dys-1, sem-4, tln-1, mbl-1,
egl-19, pry-1, F26A10.2, lrch-1, dpy-1, rgl-1, set-30, hda-4, phy-2, jmjd-3.1, meic-1
